Organism: Homo sapiens
Source: DSigDB
Evidence: kinase inhibitor profiling, RBC panel

Targets (8):
- CDK2 (cyclin dependent kinase 2): 8.22% of control activity at 0.5uM
- CDK5 (cyclin dependent kinase 5): -0.37% of control activity at 0.5uM; 4.52% of control activity at 0.5uM
- CDK6 (cyclin dependent kinase 6): 13.3% of control activity at 0.5uM
- FLT3 (fms related receptor tyrosine kinase 3): 9.29% of control activity at 0.5uM
- NTRK3 (neurotrophic receptor tyrosine kinase 3): 9.35% of control activity at 0.5uM
- NUAK1 (NUAK family kinase 1): 8.87% of control activity at 0.5uM
- STK3 (serine/threonine kinase 3): 12.22% of control activity at 0.5uM
- STK4 (serine/threonine kinase 4): 5.67% of control activity at 0.5uM

Compound: SU9516
